GO term: sulfate assimilation
Species: Candida parapsilosis CDC317
Database: Gene Ontology annotations
Description: The pathways by which inorganic sulfate is processed and incorporated into sulfated compounds.
Identifier: GO:0000103
Synonyms: sulphate assimilation
Parent terms: is a sulfur compound metabolic process
Aspect: biological process
Evidence codes: IEA electronic annotation

Genes annotated directly: acts upstream of or within, IEA (4):
- MET3 (sulfate adenylyltransferase)
- MET1 (uroporphyrinogen-III C-methyltransferase)
- TRX1 (thioredoxin)
- MET14 (adenylyl-sulfate kinase)
